GO term: norepinephrine biosynthetic process
Species: Xenopus tropicalis
Database: Gene Ontology annotations
Description: The chemical reactions and pathways resulting in the formation of norepinephrine, a hormone secreted by the adrenal medulla, and a neurotransmitter in the sympathetic peripheral nervous system and in some tracts in the central nervous system. It is also the demethylated biosynthetic precursor of epinephrine.
Identifier: GO:0042421
Synonyms: levarterenol biosynthesis; levarterenol biosynthetic process; noradrenaline biosynthesis; noradrenaline biosynthetic process; norepinephrine anabolism; norepinephrine biosynthesis
Parent terms: is a norepinephrine metabolic process; is a catecholamine biosynthetic process
Aspect: biological process
Evidence codes: IBA biological aspect of ancestor

Genes annotated directly (3):
- fbxw8 (F-box and WD repeat domain containing 8): involved in, IBA
- dbh (dopamine beta-hydroxylase (dopamine beta-monooxygenase)): involved in, IBA
- th2 (tyrosine hydroxylase 2): involved in, IBA
